GO term: regulation of exocytic insertion of neurotransmitter receptor to postsynaptic membrane
Species: Rattus norvegicus
Database: Gene Ontology annotations
Description: Any process that modulates the frequency, rate or extent of exocytic fusion of neurotransmitter receptor containing vesicles into the postsynaptic membrane.
Identifier: GO:0099145
Parent terms: is a regulation of exocytosis; is a regulation of protein transport; is a regulation of biological quality; is a regulation of receptor localization to synapse; is a regulation of protein localization to cell periphery; is a regulation of protein localization to membrane
Regulates: regulates exocytic insertion of neurotransmitter receptor to postsynaptic membrane
Aspect: biological process
Evidence codes: IEA electronic annotation; ISO sequence orthology

Genes annotated directly (2):
- Cplx1 (complexin 1): involved in, IEA; ISO
- Epb41l1 (erythrocyte membrane protein band 4.1-like 1): involved in, ISO
